Organism: Gallus gallus
Source: miEAA, miRBase Seed family mature

microRNAs (1):
- gga-miR-6624-3p

microRNA set: CCAGGGA
